Gene set: MED18
Species: Homo sapiens
Database: Harmonizome dataset Pathway Commons Protein-Protein Interactions
Description: mediator complex subunit 18. MED18 is a component of the Mediator complex, which is a coactivator for DNA-binding factors that activate transcription via RNA polymerase II (Sato et al., 2003 [PubMed 12584197]).[supplied by OMIM, Oct 2008] (NCBI Entrez Gene Database, 54797)
Link: http://www.ncbi.nlm.nih.gov/gene/54797
Set type: interacting protein
Association: protein-protein associations from low-throughput or high-throughput protein-protein interaction data
Measurement: association by data aggregation

Genes (164):
ACIN1 AFF1 AFF4 AHCTF1 AIFM1 ANAPC1 ANAPC2 ANAPC5 APOD AZGP1 BAG2 CCAR1 CCNC CCNT1 CCNT2 CCT3 CCT4 CDC23 CDK11B CDK19 CDK8 CDK9 CHD9 CLU CMSS1
DCD DDB1 DDX20 DDX21 DDX31 DDX39B DDX3X DDX50 DDX52 DICER1 DIMT1 DNAJA1 DNALI1 DNM2 EAF1 EAF2 EEF1A1 EIF4A1 ELL ELL2 EPAS1 ERC1 EXOC4 FBL GCN1
GPN3 HAUS7 HCFC1 HDAC6 HERC2 HNF4A HNRNPF HNRNPM HSPA1L HSPA9 HSPD1 IPO4 KANSL3 KPNA2 KPNA4 LMNA LUC7L3 MED1 MED10 MED11 MED12 MED13 MED13L MED14 MED15
MED16 MED17 MED19 MED20 MED21 MED22 MED23 MED24 MED25 MED26 MED27 MED28 MED29 MED30 MED31 MED4 MED6 MED7 MED8 MED9 MSH6 MYBBP1A NOC4L NOL8 NOLC1
NONO NOP56 NOP58 NPM1 NRF1 NUMA1 P3H1 P4HB PIP PIP4K2B PNN POLR2A POLR2B POLR2C POLR2D POLR2E POLR2F POLR2G POLR2H POLR2I POLR2J POLR2K POLR2L PPIG PRP4K
PRPF19 PTBP1 RANGAP1 RBM39 RECQL5 RNPS1 RPAP2 RSL1D1 RUVBL1 SMC4 SMN2 SNRPD1 SRSF3 TADA2A TAF1 TAF10 TAF15 TAF2 TAF4 TAF4B TAF5 TAF6 TAF7 TARDBP TCOF1
THOC7 TMLHE TMPO TRMT112 TTN U2SURP UBB UBC UBR5 UBTF USP49 ZBTB9 ZCCHC10 ZNF281
